# GO0071514 genetic imprinting

Organism: Mus musculus
Source: miEAA, miRWalk GO mature

microRNAs (5):
- mmu-miR-34b-5p
- mmu-miR-223-3p
- mmu-miR-136-5p
- mmu-miR-15a-5p
- mmu-miR-30e-5p
